# MARK2 (microtubule affinity regulating kinase 2)

Organism: Homo sapiens
Source: KEA3, BioGRID 2021 library
Content: binding partners from BioGRID

Interacting proteins (127):
PARD3B, RPA2, HNRNPA1, PHLPP1, YWHAQ, PRKCE, CLASP2, UTP18, PTPRA, PRDX3, CBY1, ESR1, HDAC7, CDKN1A, ARHGEF2, AP2M1, CAPZA1, PARD6G, APC, CEP85L, KIFAP3, RC3H2, CERT1, CAV3, MTCL2,
MARK1, ESR2, NUAK2, BAIAP2, CEP89, CAPZB, FRYL, KRAS, YWHAG, SFN, MARK3, MARK4, GAB2, PDCD7, MAPT, MTCL1, CDH19, CASK, APEX1, WDR46, SNTB2, PPP2R1A, NUP42, GSK3A, RSF1,
RHOA, STK3, RMDN3, FBXO7, ATG16L1, KIF5B, RNF41, PRKAA1, PARD6A, GPRASP1, TMCC2, DLG5, HRAS, HERC2, RAB11FIP2, PARD3, PRKCI, APOO, MANSC1, PPP2R5E, STK11, CDC5L, DCTN1, CEP57, YWHAH,
VCP, CDH1, NAP1L5, UTRN, TMEM17, AKT1, PINK1, FUCA1, SMURF1, PTPRD, MAP3K3, YWHAB, GAB1, RC3H1, USP21, NRROS, CAMSAP2, YWHAE, MKI67, HDAC4, PTPA, MARK2, DTNA, YWHAZ, LDHD,
CCDC82, CAMK1, LAMP1, SIX2, PLEKHA4, AURKB, PKD1, NEDD4L, CDC14A, NRAS, PMPCA, GARRE1, VIRMA, C11orf58, DMD, STK4, KIF13B, FBXL16, TADA2A, RET, NTRK1, CAPZA2, CDK15, CD44, CCDC8,
CLASP1, NEDD4
